microRNA set: GO0004634 phosphopyruvate hydratase activity
Species: Homo sapiens
Database: miEAA, miRWalk GO mature

microRNAs (14):
hsa-miR-125a-5p, hsa-miR-1260b, hsa-miR-181d-5p, hsa-miR-18a-3p, hsa-miR-204-5p, hsa-miR-222-3p, hsa-miR-3177-3p, hsa-miR-378a-3p, hsa-miR-484, hsa-miR-615-3p, hsa-miR-744-5p, hsa-miR-92a-3p, hsa-miR-93-3p, hsa-miR-99b-5p
